Organism: Mus musculus
Source: Mouse Genome Informatics, Mammalian Phenotype annotations of single-gene genotypes

Genes whose perturbation gives this phenotype (1):
- Dlx5 (distal-less homeobox 5): Dlx5<tm1Jlr>/Dlx5<tm1Jlr> PMID:10433912

Phenotype: deviated nasal septum
displacement of the nasal septum in which the top of the cartilaginous ridge leans to the left or the right, causing obstruction of the affected nasal passage; normally, the septum lies centrally, and thus the nasal passages are symmetrical
Identifier: MP:0030199
Synonyms: crooked nasal septum; nasal septum deviation
Parent terms: is a abnormal nasal septum morphology
